SNU182
Homo sapiens, Harmonizome dataset CCLE Cell Line Gene Mutation Profiles

Set type: cell line
Association: gene-cell line associations by mutation of gene in cell line
Measurement: gene mutation by hybrid capture sequencing

Genes (95):
AAK1, ABCA3, ADAM28, ADAMTS19, ADGRG4, AKAP12, AKAP9, ALPK1, ALPK2, AMZ2, BCL3, BUB1B, CCDC170, CEP43, CHRNA5, CIT, CLTCL1, CNTN6, CREB3L2, CSPG4, CYP1B1, DNAH8, EIF2B5, EIF3A, EPHA5,
EPHA6, EPS15, ERCC5, ETV1, FGFR3, FGFR4, FLCN, FLI1, FLT1, FN1, GNAS, GRIA3, HERC2, HNF1A, HSP90B1, ILK, INSR, ITGB4, KAT6A, LRP1B, MAML2, MAML3, MAP3K14, MDM2, MECOM,
MYH1, MYLK, MYLK3, MYO3B, NCAM1, NEDD9, NEK3, NFIA, NFKB1, NOS2, NPM1, NPR1, NR1H2, NUP214, OBSCN, PAX3, PGR, PIK3R4, PPARGC1A, PRAME, PRKCB, PRKDC, PTEN, RBPJ, RECQL4,
ROS1, RPS6KA5, RUNX1, SLC6A8, SOS1, SPTAN1, STAR, STK31, STRADA, TEC, TG, TLK1, TP53, TP63, TRPM7, TYK2, UNC13C, VEGFC, ZNF217, ZNF521
